hypervalinemia and hyperleucine-isoleucinemia
Xenopus tropicalis, Alliance of Genome Resources disease annotations

An amino acid metabolic characterized by highly elevated plasma valine and leucine concentrations that has material basis in compound heterozygous mutation in the BCAT2 gene on chromosome 19q13.

Identifier: DOID:0060950
Synonyms: BCAT2-RELATED CONDITION; branched-chain aminotransferase 2 deficiency; BRANCHED-CHAIN AMINOTRANSFERASE DEFICIENCY; HVLI
Parent terms: is a autosomal recessive disease; is a Valinemia
Evidence codes: IEA electronic annotation

Associated genes (1):
- bcat2 (branched chain amino-acid transaminase 2, mitochondrial): implicated via orthology, IEA based on BCAT2 (Hsa)
